dilated third ventricle
Mus musculus (genes given as human orthologs), Harmonizome dataset MPO Gene-Phenotype Associations

An increase in size of the third ventricle. (Human Phenotype Ontology, HP_0007082)

Link: http://www.informatics.jax.org/searches/Phat.cgi?id=MP:0000827
Set type: phenotype
Association: gene-phenotype associations from phenotyping studies of knockout mice
Measurement: association by various assays depending on phenotype

Genes (27):
ZIC5, CHD7, NAPA, PFDN5, NCOA6, RND3, NCOR1, NEK1, HSF1, MSX1, MYH10, EMX2, E2F5, DPCD, NFIX, PKD1, CELSR2, OPHN1, SPAG6, COL18A1, MBOAT7, HSF2, DHCR7, ULK4, FZD3,
NFIA, NME7
